Organism: Saccharomyces cerevisiae S288C
Source: Saccharomyces Genome Database phenotype annotations

Genes whose perturbation gives this phenotype (1):
- PYP1 (putative phosphoric monoester hydrolase): null, classical genetics PMID:30240188

Phenotype: utilization of carbon source: absent (D-glucitol)
Parent terms: is a utilization of carbon source: absent
